# organism form

Organism: Homo sapiens
Source: Harmonizome dataset TISSUES Text-mining Tissue Protein Expression Evidence Scores
Set type: tissue
Association: protein-tissue associations from automated text-mining of biomedical literature
Measurement: association by text-mining

Genes (1655):
INS, IGF1, ALB, ALPP, ALPL, ALPG, CD4, CD34, FN1, NANOG, SHH, TGFB1, NOTCH1, MYOD1, CD79A, BMP4, CRP, AKT1, GNRH1, POMC, FGF2, LEP, MYOG, FGF1, NGF,
TP53, NES, SOX2, BDNF, TNF, AFP, MNX1, CDH1, BMP2, HRAS, BGLAP, SOD2, GLB1, GFAP, PTH, TH, IL6, DNAH8, FOS, CASP3, TF, ACHE, SRC, PPARG, PCNA,
IGF2, IL1B, ESR1, CAT, GCG, INSR, KLF4, MYF5, CDH2, SOX9, SST, JUN, VEGFA, CSN1S1, H3-3B, H3-3A, PAX3, ENO2, ACE, NOG, PRL, CD44, GDNF, SRY, HBA2,
RUNX2, HSPA4, H3-7, GATA4, AR, FTH1, NCAM1, FTL, IGFBP3, DCX, GOT2, CALCA, FGF8, GSTA1, GSTA4, GSTA2, GJA1, HBA1, GSTA3, ACP3, GPX1, SYP, GPX4, MTOR, HBG2,
PAX6, NPS, GPX5, F2, MGAM, CSH2, PAX7, FGF4, TAC1, DECR1, CSH1, EGFR, LAD1, THY1, APOE, G6PD, DNTT, NR3C1, F8, TSPO, MMP9, POU5F1, TNC, ACTG1, AMH,
MMP2, PTCH1, STAT3, BAX, CHAT, FGFR2, HSD3B1, FUT4, CHRD, WNT3A, CRH, RBFOX3, NPY, MSX1, PAX2, FRY, FGF10, WT1, NTF3, DMD, ACTB, SHBG, PGF, BMP7, FLT1,
LGALS4, CCND1, GHRH, FGFR1, OTX2, LCT, SMAD2, AMELX, IRS1, NF1, MTHFR, CALB1, RET, PTGS2, GOT1, PDGFRA, NGFR, AMELY, PROM1, IGFBP1, REN, SERPINH1, SLC2A1, BCHE, PLG,
CALM1, DNMT3B, ISL1, CALM2, VWF, MYH6, CALM3, CALB2, ZHX2, GLI1, F3, APOB, NOS3, GRP, GHRL, ACAN, PDGFB, LYZ, KRAS, POU5F1B, HLA-C, PTEN, HNF4A, SPP1, ATP4A,
CDKN2A, ICAM1, ATP12A, FST, IL2, MSTN, GAD2, COG2, RAC1, RAC3, CREB1, MSX2, CDC42, KDR, PKM, PKD1, TNNT2, CSF2, F5, B3GAT1, EPGN, PVALB, GUSB, ADCY2, CD68,
CTSL, GGT1, SERPINC1, SMAD4, MET, MBP, DNMT1, MAP2, GAPDH, CFTR, CDX2, GHR, LPL, NPPA, SOX17, IL1A, TLR4, KRT7, TTR, HBB, SLC6A4, TFRC, FLT3, CDK1, PITX2,
TERT, DLK1, EWSR1, WNT1, TRH, LTF, KITLG, DLL1, MYF6, MECOM, GSR, PTHLH, RNASEH2A, CST3, ALK, GATA6, SP7, TGFB3, TGFB2, HIF1A, FOXA2, KLF10, CDK2, IGF1R, FSHR,
ERBB2, PTPN11, EDN1, GLI3, KNG1, PGR, PLAT, CD19, PAPPA, AHR, VCL, CXCL12, AVP, TPM1, FGF7, ODC1, SOX10, ABCG2, DNMT3A, IDH2, TNFRSF1B, HSD11B2, HBE1, ESR2, COL1A2,
TJP1, DICER1, RUNX1, SRF, IGF2R, MDM2, TIMP1, CDKN1A, HLA-G, RHO, DES, IDH1, CDK4, MAPK8, ASCL1, NEUROD1, HLA-B, SMO, CNTF, PER1, TUBA1A, PRKN, HLA-A, GPI, HSP90AA1,
GATA2, PKLR, CXCL8, JAK2, HDAC9, PTER, CYP2B6, IHH, NRAS, BMPR1A, LGALS1, ZP2, MEF2C, CCL2, DCN, RB1, GLS2, TNFRSF11B, TLR2, INHA, EPO, IFNA1, ANXA5, PROS1, NTF4,
MAPT, CDKN1C, TG, RHD, GAST, GLUL, NKX2-1, MAPK14, ASRGL1, PPIG, OLIG2, MB, CORT, MYCN, ATM, VIP, CCK, CTSB, TBX1, TBX5, APOA1, CDH5, PIWIL1, CP, VCAM1,
JAG1, KIT, WNT11, RELN, LAP3, MS4A2, GH1, CLN3, SPARC, B2M, PRRC2A, SCN2A, DKK1, HMGA2, COL1A1, KRT8, NPM1, FMR1, ZEB1, CYP3A4, MYC, MPO, KRT18, HK1, GRIN2B,
IL10, DSPP, WNT5A, FGFR3, GAA, CD38, COL2A1, IBSP, CHGA, CCN2, DLX5, IL4, MMP1, PPARA, LOX, BCL2L1, PLA2G1B, ARSA, CTNNB1, RTN4, HBD, ABCB1, SMARCA4, SMAD3, SIX1,
SULT2A1, IGFBP2, ELAVL3, RETN, HAND2, HEXA, FOXP2, DNM2, GAP43, PARP1, ITGAM, ASPSCR1, LAMB2, H2AC18, H2AC19, TIMP2, GLI2, H2AC20, H4C13, H4C16, H4C3, H4C2, H4C1, H4C6, H4C5,
H4C4, H4C12, H4C11, H4C9, H4C8, H4C15, H4C14, MAPK3, TSC2, GBA1, VDR, CTSC, GAL, CS, RPS6KB1, TEF, LEF1, TYR, IL3, ANK1, SERPINE1, BIRC5, CHRNA4, ITGA2, PER2,
MYEF2, DMRT1, DBH, CYP1A1, PPY, CD5, FASLG, SEBOX, CYP19A1, ADA, VCAN, CASP8, DAZL, HOXB4, PLAU, TXN, SFTPC, FTO, ETV3, SIX3, NTS, FOXL2, PPT1, OCLN, CNR1,
GJB2, HOXB1, NUMB, CR1, HPGDS, FASN, CD33, SOX1, LEPR, TAT, PYGM, FOXD3, GDF9, GSK3B, H2AX, HPR, PKD1P6, GRIN2A, MPIG6B, FABP4, LRP5, MMD, MDH1, MYOC, HSPD1,
TWIST1, PYGL, NEUROG3, SCARB1, PYGB, ERVW-1, FGF9, G6PC1, STAR, UCP1, OPRM1, HP, THPO, PLEK, EPHB3, HPRT1, NT5E, PGK1, MCM8, RHCE, CCR5, DPT, COMT, SOX3, NKX2-5,
SMARCA2, NKX2-2, GRB2, ERBB4, SMAD5, AGO2, STRA8, RARS1, SIRT1, EN1, HOXA9, HDAC1, CAV1, ANPEP, CCNB1, ID2, NID1, PTPN3, AXIN1, F7, AMBN, ZEB2, CD36, ANGPT1, PDGFRB,
MDH2, NR0B1, EPHA4, F9, RBPJ, ABL1, LPA, TNFRSF1A, EEF1A1, NR5A1, NRG1, PTPN12, EZH2, CARTPT, CA2, TNNI3, PTPRD, LDLR, MCAM, SFTPB, GRIA1, GAD1, CSF1R, WASF3, RPS6,
TAP1, HES5, HGF, MAG, CD9, KRT14, PSMC6, PIGY, LMNA, EGR1, MCF2, SCARB2, NFKBIA, CYP26A1, SELE, CASR, STAT1, MITF, MMP8, NOTUM, HFE, FZD1, MMP13, SNRPN, TYRO3,
BMP6, BGN, CTSS, HOXD13, NF2, MECP2, HSD11B1, CDKN1B, FGFR4, DPP4, HAND1, NDUFS4, BCL2, ADRB2, PTN, CALD1, UGT1A1, ADSL, NOTCH2, LRP6, AGT, TBX6, MAOA, OXTR, EFNB2,
PFKM, TRPV1, EEF1A1P6, TAL1, S100B, ID1, HMOX1, FOXM1, PLK1, RTN4R, MYB, FGF3, KLF1, KRT19, MMP3, IKBKG, REL, CDK5, FLNA, MAP4, MUC5B, IL1RN, SEMA3A, SOCS3, TAGLN,
TGFBR2, PXN, NOTCH2NLA, KMT2A, CASP9, DHFR, DRD4, BMI1, DAG1, FGD1, EED, TPM3, EDA, NEUROG1, SPTB, CCND2, PLIN1, GDF5, ITGB1, LFNG, MAP1B, CD99, CBS, ETS1, GCK,
EDNRA, ERBB3, INSL3, SCN4A, CTSD, HAMP, TPH1, OTC, FOXG1, SPRY1, APP, CD24, CAV3, SIX2, MYOCD, EDNRB, F2R, APPL1, NOTCH4, HOXA2, NR3C2, EPOR, PBX1, ELANE, ADM,
VSX2, SCN8A, EMX2, RDH11, CEBPD, DYRK1A, GBX2, SERPINA6, KRT5, PAX9, EIF4E, PROX1, LIPE, PKD2, TBX2, SERPINA1, SERPINF2, HLA-DRB1, LNPEP, FOXO1, PTPA, LATS1, TBX3, GJB6, SDC2,
TTN, PTPRC, LDHA, HNF1B, SMAD7, KRT20, DMPK, VIM, IFI30, EIF2AK3, KCNJ11, CRHR1, ENAM, LCK, RYR1, NTN1, ESCO2, OTP, CALR, EIF4EBP1, PYY, CHRFAM7A, ERAS, EYA1, EN2,
EBF1, PTGS1, BRCA1, HSD17B1P1, CDH11, RAD51, HBEGF, HJV, MLX, APRT, FYN, SCN5A, ADCYAP1, TREH, ATOH1, SREBF1, MLANA, WNT7A, KCNQ1, NANP, FBN1, CTCF, MDK, CBL, IL2RA,
PAH, ELN, TNFSF11, WNT10B, BCR, TRIM37, PRC1, CD40, AXIN2, HOXB7, PNMT, MBTPS1, TFE3, MESP2, DRD2, ASCL2, AURKB, FOXP3, MMP14, HEY1, HTR1A, FGF23, CLU, CD7, GGT2P,
IRF6, MGP, PAX1, SALL4, GSTM2, ITGB3, PPP1R12A, CTRL, RARA, ALS2, EZR, SUMF2, NDUFS7, AMD1, HSD17B6, FBLL1, SERPINB1, FOXH1, TOP1, FUS, HSF1, RICTOR, CRK, ABCC8, CFD,
SOX6, EDN3, MMP20, NOTCH3, LARS1, GJC1, HES7, TBP, THBD, MLH1, HMGCR, NRP1, LCN2, FLI1, MC4R, SMUG1, PLN, HNF1A, MRAP, COL18A1, SLC2A2, RAG2, PAX4, EFNB1, APAF1,
PTF1A, ABO, PSEN1, MIXL1, NPAT, TCF4, BMPR2, ACTC1, CYP2E1, HSPA8, MYH11, MYRF, ACVR1B, UTF1, EOMES, NRTN, DNMT3L, MESP1, FGF5, SDF4, TPO, SCD, FES, HOXD11, BMP1,
SPTA1, LGALS3, CD86, ALLC, CASQ2, FCGRT, ALDH1A2, NDN, HTR3A, CXCL10, MTR, IGFBP5, MYD88, AGTR1, HOXA1, ANGPT2, LGR5, FRZB, CABIN1, FBXL20, SP1, C3, SCGB1A1, PRKAR1A, AQP4,
GATA3, LMX1A, CKM, NPR1, RELA, PDYN, DEGS1, PIK3C2A, SALL1, LHCGR, FURIN, CRX, CD59, TIE1, ESRRB, ARSH, LEFTY2, MSH2, DVL1, TLR3, OR4F29, ID3, ARRB1, BMP3, GUCY2C,
S100A4, IRS2, NEFM, DIO3, MEF2A, POLI, LPO, LY96, SMN2, WNT2, GNAS, TPI1, IFNG, DDX19B, RASA1, HOXA13, DDC, OTX1, CRYAB, SNAI1, SHOX, CYGB, TGFBR1, PAX8, TFAP2A,
PER3, CLDN7, MPL, GALC, GSTM1, HPGD, UGT1A6, JAG2, ZKSCAN7, DDIT3, SMARCB1, PEG3, NEUROG2, PENK, LIG3, RBP1, L1CAM, CREBBP, CEBPB, NUMBL, PRKDC, FOXO4, ANO1, PSG9, TCF3,
LIFR, FMN1, GNAQ, FLT4, PTS, UCP2, MBNL1, AIF1, ASXL1, NECTIN1, YY1, IFNB1, NFAT5, HLA-DQA1, GRB10, SUZ12, CADM1, ETV4, MEN1, MUC1, MSH6, SFRP1, PRNP, SKP1, WNT6,
CASQ1, PGM1, WDR20, PLCG1, AKR1B1, CLDN1, SFRP2, ZIC3, OPTN, IVD, LEFTY1, TRAC, NEFH, MYL2, GFRA1, LMX1B, THRA, ACO2, LAMA2, CSF3, WNT7B, CREM, KISS1R, SYN1, SCN3A,
JUP, NCAN, HEXB, GRM5, AMHR2, KISS1, CARD17P, STS, NDUFS3, CLDN11, TFPI, CYP1A2, THBS1, FOXC1, TBX20, PITX3, SDC1, IARS1, LHX2, EIF2S1, CYP21A2, DSP, GPC3, SLC6A3, BMP15,
BACE1, FOXC2, ATN1, TNFSF10, TRPC6, ILK, SERPINB6, HOXB5, MKI67, ZP3, PNP, UGT1A4, CLEC10A, LAMP1, TBX18, ALPI, HOXA3, ZIC1, CYP2D6, DCXR, DDX4, CRYGS, CYP26B1, PRF1, CLEC2A,
RPS19, UGT1A9, SLC17A5, CAST, PTPN1, CA4, MAPK9, ZFY, TIMELESS, CNTLN, RAB1B, MAF, ITGA2B, PDPN, BAG1, UCN, CENPV, BSN, TP63, UTRN, HOXC8, ACVR2A, LMO2, ZIC2, GPANK1,
GMNN, CD80, ATG5, MSN, AKT2, UGT1A7, HDAC2, CCL3, GSN, GSTP1, FLG, BSG, TRPC3, MEIS1, FZD7, SUCLG2, CYP2D7, NPHS1, AHSG, RNASE3, CRY1, SNAI2, PARD6A, SAG, CXCR4,
MARK2, PON1, FOSB, SOST, NRCAM, MUC2, HTT, IDO1, SDC4, RPTOR, CELF1, SAR1A, ST8SIA2, NUMA1, NR6A1, MYBPC1, IFNA2, VEGFC, ADAM12, ETV6, PTPRZ1, TCN2, HOXA5, PHLDA2, MARCKS,
HES3, NPHP1, HOXD9, UGT1A8, CD40LG, ITGA5, MMUT, CYB5A, CSF1, EFS, WNT3, EPHB2, HMX1, XBP1, HEY2, TIMP3, MME, OMG, RALA, PCNT, MAPK1, YAP1, PIDD1, RAP2B, UGT1A5,
SYCP3, CLEC3A, ANG, PTGER4, ARF3, SEPTIN5, SRPX2, BCAN, TECTA, DAXX, NAMPT, STK11, WNT2B, ETV5, SPO11, STAB2, ANXA2, TET2, ADRB1, CLEC2B, CLOCK, NFIX, ENO1, GCM1, TXNRD2,
SORD, DHH, BMP2K, AQP3, KLK3, GH2, GALT, MARCHF7, CCND3, UGT1A10, WRN, ASS1, CRABP2, ACKR1, LRSAM1, LALBA, IRX3, PKHD1, SS18, LDHC, CDX4, GRM1, ABCA4, P4HB, KRT9,
MYLK, EMX1, OGT, ME3, DLX3, ARTN, RAC2, CCNA2, MACROH2A1, RAG1, NFIC, SERPINA7, SLC35A2, LGALS7, RDX, LHX1, CYP1B1, MAOB, GHSR, HMGA1, GATA5, LIG4, TFAM, BCL2L11, SMAD6,
EPHB4, SELL, EEF2, TLR9, DLX1, SMN1, NRL, M6PR, MIB1, PFN1, PAX5, CAMP, TRAF3, HOXD4, INA, ITGA6, ZFP42, CHEK1, H2BC1, PFN2, QDPR, HAS2, MYL1, IVL, TET1,
NEO1, HAS1, UBE2K, DLX6, MIF, BCL11A, VANGL2, CTSK, CYP17A1, CYP3A7, AXL, HOXA10, HADHA, TWIST2, STX2, ABCB4, ZFX, DPPA3, LBR, GDF11, FGA, RBP4, TBX4, RHEB, ALAD,
NELFCD, ZFPM2, FSCN1, UBE2H, SOX5, H2BC7, H2BC4, GC, ARRB2, OR10T2, LYVE1, FOXF1, XIAP, H2AZ2, ZBTB16, BOLL, H2BC26, H2BC18, SAA1, POLG, H2BC9, BAALC, CNTN2, FBN2, ATP11A,
SLC18A3, H2BC5, ATRX, ACVRL1, CSK, RHOB, NPPB, CAMK2G, CST4, CYP11B2, GREM1, PITX1, POR, LUM, ADAM10, EPB41, APC, HBZ, CDX1, FBXO32, HES2, SELP, DUX4L6, CTF1, PHB2,
FGF19, PRLR, MCM7, PINX1, MTRR, HTRA1, GNA11, TNS1, ATF4, NUCLEOLIN, PGD, NPC1, PPARD, PDX1, HMGB1, TLR1, HOXB3, AFDN, CRABP1, GCH1, FIGLA, WNT9B, TNR, HCN4, CD22,
NR2F2, HOXD12, HHEX, CDC20, NANOS3, CDK6, CTSA, RFXANK, DCTN1, FEN1, LRP2, ATP2A2, CD55, HLA-E, RSPO1, DUSP6, ACVR1, MMP11, PTCH2, MACROH2A2, ADAM33, PTGES, RS1, ELP1, HPX,
MMP7, SOX11, ACTA1, OSM, NTSR1, MAP2K1, H2AC8, H2AC4, SMPD1, TRAF6, RYR2, ATF3, SPG7, FZD2, MAST4, LAX1, SLC17A6, GNRHR, GJD2, PTGDS, C5AR1, HSPA1A, GJA5, ADRB3, SLC1A2,
NDUFB11, ADAM17, GALK1, ACP1, SLC6A7, HOXB2, RACK1, BANF1, SLC18A2, USP9X, FGF6, SERPINA4, CDC25A, CTLA4, BECN1, SH2D3A, SH3BP5, LHX3, PF4, BMP5, PLOD1, FOXO3, SLCO1B1, GBE1, UBR5,
PRDX5, FOSL1, FABP7, CD46, NOX4, FOXJ1, CDIPT, SOX4, ITGAL, RNASE1, MYL3, GNA15, PEG10, ADK, H2AB1, MARK3, RBP2, MN1, H2AC17, H2AB2, HDAC3, CYP27B1, SUV39H1, ACE2, CLN5,
H2AC11, CYP2C9, NODAL, SLITRK1, HLA-DQB3, FOXN1, XRCC6, HLA-DMA, TPM2, CNOT2, ITGA4, FBXO17, FOXA1, LGALS13, COMP, NOD2, FHL1, SLC1A3, WEE1, DLL4, PSMA7, NOS2, AREG, STAU1, NME2,
LDHB, ELAVL1, PARVA, DCT, CRIPTO, DUX4L8, CTNND1, BTK, H2AC14, H2AC7, FUT2, STAT5B, H2AC12, MBL2, H2AJ, HOXB9, ATG7, BBOX1, PAFAH1B1, GRIA4, WDFY2, LBX1, HOXA11, PFN4, KLK4,
GJB1, IL5, HCRT, CSF2RA, CD69, BARX1, CBLIF, TGM2, PRSS21, WNT8B, RUNX3, BRCA2, AQP1, CTTN, TACR1, ETS2, SOCS2, AGER, PLK4, NNAT, HLA-DQB1, HOXA4, HSPA1B, THRB, IFITM2,
INCENP, BPI, DLL3, HLCS, RXRA, PPIA, CD81, BTC, COX5A, PRM1, COLQ, UBE2S, PRSS1, UNG, ENPEP, SI, MAFB, SIX4, RGMB, ANXA1, ETV2, STX1A, FADS2, IL7, NDUFAB1,
CFH, CXCL1, IL11, NDUFS2, IRF1, PMP22, APOC3, IGFBP6, KDM6B, VLDLR, FZD4, CNBP, KRT3, KAT2B, FOLR1, CA3, COL7A1, RAD50, POU3F2, S100G, PGRMC1, IL18, AGRP, MX1, JUND,
FGR, UBB, ADAMTS13, GAS6, PC, KCNA5, CFP, CYP20A1, MAP2K4, TSHB, XDH, AIFM1, RIPK1, TCF7, CYP11B1, ESD, KCNAB2, PRDM16, SUFU, RXFP2, BCS1L, CSN2, BMPR1B, JAK1, MRE11,
TOP3A, OR10K2, PCDH11X, GPC1, CD27
